Organism: Danio rerio
Source: FishEnrichr library GO Biological Process 2018
Set type: genes annotated to a Gene Ontology biological process

Genes (22):
brca2, brip1, ddb1, ercc2, ercc3, ercc4, fan1, fancc, gtf2h2, gtf2h3, gtf2h4, hus1, lig4, pold1, pole, polr2i, rbbp8, rpa1, rpa3, uvssa, xpa, xpc

Set: nucleotide-excision repair (GO:0006289)
